Transcription factor: CSRNP2 (cysteine and serine rich nuclear protein 2)
Species: Homo sapiens
Database: ChEA3 tissue library, all tissues
Content: genes co-expressed with the factor in samples of this tissue

Co-expressed genes (300):
CICP3 MATCAP1 FOXD4L4 RAB11FIP3 MAP3K12 FZR1 DMPK FSCN2 BMI1 DNASE1L2 WFIKKN1 MSLNL MAP2 CHRFAM7A KIF3C RP11-106M3.5 CSNK1D PAFAH1B1 RNF225 RBFOX2 LENEP BASP1 URAD KDM3A NSG2
TRAV22 SHISA6 TIGD5 PTOV1 ACP4 ZNF446 ROBO1 KALRN RUFY3 RTEL1-TNFRSF6B GPR179 DCLK1 RABL6 RPL12P47 CTB-60B18.10 TMTC4 FAM168A TEX2 TFCP2 KIDINS220 RECQL4 DCLK2 GLIS2 OR6L2P NDRG4
ATP8A2 GSK3B REEP1 NCAM1 PIGUP1 ADGRL1 TAS1R3 CELF3 GGCX DPYSL3 AGAP1 ZSWIM4 NYAP1 CLVS2 YWHAG NFE2L3 RABGAP1 KIF1B GDI1 RP11-746M1.2 RAB26 PGM2L1 MCCD1 EME2 DYNLL2
NEO1 CIMAP1A DDX6 RTN4 MC1R ZNF300 CTIF CRMP1 MPP3 MARCKSL1 SAMD14 FREY1 ACVR1B DDX3X SPIN1 P2RY11 PEX39 RP11-14I17.1 ZNF79 NLGN2 SLFNL1 PTPRS TUBA1A APC2 METRN
ULK2 SPTAN1 KLHL7 SPSB2 MSANTD3-TMEFF1 CACNG7 SGIP1 ZNF324 GTF2IP4 JMJD8 APP TUBB2B E4F1 LRRC24 POP1 GNB1 MFSD12 PLEKHG5 GLRA2 CBX1 EXOC6B KRASP1 ZNF629 RP13-88F20.1 RP3-403A15.5
NTM TUBB3 ATP9A TRIM67 ATN1 B3GALT4 MAPK8 RCE1 LMTK3 EBF3 SEPTIN3 CRISPLD1 MIX23P3 KIF1A PKIA CDC42BPB STMN2 CEP170 CHRNB2 RIPPLY2 KIAA1549 ELAVL2 FAM219A MAP4K4 PGAP1
SLC9A5 STMN4 INA AC004980.7 KLHL1 SYT11 XPR1 AJM1 MSH4 MAPT NTN3 FAM168B ARHGAP39 CLIP3 BTBD10 ZNF276 CTNND2 NRXN2 APLP1 RHOBTB2 KLC2 ARHGAP35 MEGF8 FAM90A11 KLC1
KAZALD1 MTCL2 LRFN4 HAGHL KRT8P29 FNBP1L ZSWIM6 WDR47 DNAAF8 HEXIM1 ARHGAP33 KIF5C RP11-642E20.3 SH3PXD2A OLFM2 CCNI GAP43 CTNNA2 SARM1 CBLN1 BRICD5 MRAS ARHGAP21 PCDHB12 ZNF618
PRRT2 PPFIA3 GPC1 YJEFN3 PLXNA2 C14orf132 CGB7 B4GALNT4 DISP3 ADCY1 SMARCD3 PLXNA1 BMPR2 ZFTA STMN3 DIP2C STXBP1 PLPPR2 DCHS1 SCRN1 DUSP8 TFAP2E BAALC GPR12 VIRMA
DTX3 FAM131B PRRC2B ATP2B3 ZNF423 DBN1 TCEAL5 AP2B1 LZTR1 ANK2 CTU2 ADGRB2 ARHGDIA SLC35B2 DCTN1 BRSK1 GNG2 SCAMP5 DNAJB5 MAGED4B ZBTB12 FBXO10 AFF4 USP22 CADM3
ZBTB5 RXFP4 NCS1 FAM171A1 MRPS30 CADM4 DPYSL5 C11orf91 PAQR4 LYSMD4 DYNC1I2 CELF5 AFAP1 WNT8B POU6F1 CORO2B DLG4 ST3GAL2 CLASP2 RP11-49P4.7 SCN2A BRSK2 ADGRL2 DLG2 AGPAT4
TMC5 CABLES2 TMEM184A NFASC ENO2 GGA3 KDM5B L1CAM RUSC2 DPYSL2 PIANP DAB2IP TUBB2A PTPRD PNMA8A SSBP3 CELSR2 TNPO2 GNAO1 ELAVL3 DCX MAPK8IP1 KCTD13 DIRAS1 HCFC1R1
